GO term: basement membrane
Species: Bos taurus
Database: Gene Ontology annotations
Description: A collagen-containing extracellular matrix consisting of a thin layer of dense material found in various animal tissues interposed between the cells and the adjacent connective tissue. It consists of the basal lamina plus an associated layer of reticulin fibers.
Identifier: GO:0005604
Parent terms: is a extracellular matrix
Child terms with annotated genes: solid phase of basement membrane (22); gel phase of basement membrane (3)
Aspect: cellular component
Evidence codes: IBA biological aspect of ancestor; IDA direct assay; IEA electronic annotation; ISS sequence or structural similarity

Genes annotated directly (6):
- VWA2 (von Willebrand factor A domain containing 2): is active in, IBA
- LOXL2 (lysyl oxidase like 2): located in, IEA; ISS
- NTN5 (netrin 5): is active in, IBA
- EGFLAM (EGF like, fibronectin type III and laminin G domains): is active in, IBA
- ANG (angiogenin, ribonuclease, RNase A family, 5): located in, ISS
- COL4A4 (collagen type IV alpha 4 chain): located in, IDA PMID:1447198; IEA

Genes annotated directly: located in, IEA (50):
- A0AAA9S7Y7
- ACAN (aggrecan)
- ACHE (acetylcholinesterase)
- ANXA2 (annexin A2)
- CCDC80 (coiled-coil domain containing 80)
- COL15A1 (collagen type XV alpha 1 chain)
- COL17A1 (collagen type XVII alpha 1 chain)
- COL18A1 (collagen type XVIII alpha 1 chain)
- COL28A1 (collagen type XXVIII alpha 1 chain)
- COL2A1 (collagen type II alpha 1 chain)
- COL4A1 (collagen type IV alpha 1 chain)
- COL4A2 (collagen type IV alpha 2 chain)
- COL4A3 (collagen type IV alpha 3 chain)
- COL4A5 (collagen type IV alpha 5 chain)
- COL4A6 (collagen type IV alpha 6 chain)
- COL5A1 (collagen type V alpha 1 chain)
- COL7A1 (collagen type VII alpha 1 chain)
- EFEMP2 (EGF containing fibulin extracellular matrix protein 2)
- EFNA5 (ephrin A5)
- ENTPD2 (ectonucleoside triphosphate diphosphohydrolase 2)
- FBLN1 (fibulin 1)
- FN1 (fibronectin 1)
- FRAS1 (Fraser extracellular matrix complex subunit 1)
- FREM1 (FRAS1 related extracellular matrix 1)
- FREM2 (FRAS1 related extracellular matrix 2)
- HMCN1 (hemicentin 1)
- HMCN2 (hemicentin 2)
- HSPG2 (heparan sulfate proteoglycan 2)
- LAMA2 (laminin subunit alpha 2)
- LAMA3 (laminin subunit alpha 3)
- LAMA5 (laminin subunit alpha 5)
- LAMB1 (laminin subunit beta 1)
- LAMB2 (laminin, beta 2 (laminin S))
- LAMB3 (laminin subunit beta 3)
- LAMB4
- LAMC2 (laminin subunit gamma 2)
- LOC530599 (laminin subunit beta-2)
- MEGF9 (multiple EGF like domains 9)
- MMRN2 (multimerin 2)
- NID1 (nidogen 1)
- NID2 (nidogen 2)
- PAPLN (papilin, proteoglycan like sulfated glycoprotein)
- PXDN (peroxidasin)
- SMOC2 (SPARC related modular calcium binding 2)
- SPARC (secreted protein acidic and cysteine rich)
- TIMP1 (TIMP metallopeptidase inhibitor 1)
- TINAG (tubulointerstitial nephritis antigen)
- USH2A (usherin)
- VWA1 (von Willebrand factor A domain containing 1)
- VWC2 (von Willebrand factor C domain containing 2)

Genes annotated directly: is active in, IBA | located in, IEA (8):
- AMTN (amelotin)
- DAG1 (dystroglycan 1)
- LAMA1 (laminin subunit alpha 1)
- LAMA4 (laminin subunit alpha 4)
- LAMC1 (laminin subunit gamma 1)
- LAMC3 (laminin subunit gamma 3)
- NTN1 (netrin 1)
- SMOC1 (SPARC related modular calcium binding 1)

Further genes annotated to more specific terms (4):
CRELD1, COL19A1, AGRN, NELL1
